Organism: Homo sapiens
Source: DisGeNET, all sources
Class: Congenital Abnormality

Score 0.1 to 0.3 (8):
BCR CRKL EYA1 MAPK1 SIX1 TCOF1 POLR1C POLR1D

Disease: Fistula of branchial cleft
UMLS: C0546968
